primary ciliary dyskinesia 12
Homo sapiens, Alliance of Genome Resources disease annotations

A primary ciliary dyskinesia that is characterized by reduced exercise tolerance, chronic wet cough, recurrent respiratory infections, bronchiectasis, and nasal symptoms, and has material basis in homozygous mutation in the RSPH9 gene on chromosome 6p21.

Identifier: DOID:0110601
Synonyms: CILD12; primary ciliary dyskinesia 12, without situs inversus; RSPH9-RELATED DISORDER
Parent terms: is a primary ciliary dyskinesia
Evidence codes: IAGP association of genotype and phenotype

Associated genes (1):
- RSPH9 (radial spoke head component 9): implicated, IAGP
